Organism: Candida dubliniensis CD36
Source: Gene Ontology annotations
Aspect: biological process
Evidence codes: IEA electronic annotation

Genes annotated directly (1):
- PAPalpha: acts upstream of or within, IEA

Further genes annotated to more specific terms (7):
ESS1, CD36_40920, CD36_16930, CD36_10400, RPC11, SUV3, CD36_51490

GO term: RNA 3'-end processing
Any process involved in forming the mature 3' end of an RNA molecule.
Identifier: GO:0031123
Synonyms: RNA 3' end processing
Parent terms: is a RNA processing
Child terms with annotated genes: mitochondrial RNA 3'-end processing (2); mRNA 3'-end processing (4); tRNA 3'-end processing (2); co-transcriptional RNA 3'-end processing, cleavage and polyadenylation pathway (4)
